# covalent chromatin modification (GO:0016569)

Organism: Drosophila melanogaster
Source: FlyEnrichr library GO Biological Process 2018
Set type: genes annotated to a Gene Ontology biological process

Genes (19):
- MBD-like (Methyl-CpG binding domain protein-like)
- CG4282 (uncharacterized protein)
- E(var)3-9 (Enhancer of variegation 3-9)
- CG6254 (uncharacterized protein)
- kmg (kumgang)
- rgr (regular)
- CG15073 (uncharacterized protein)
- CG4707 (uncharacterized protein)
- CG30020 (uncharacterized protein)
- Su(var)3-9 (Suppressor of variegation 3-9)
- CG9932 (uncharacterized protein)
- Bre1 (Bre1)
- CG12219 (uncharacterized protein)
- CG8388 (uncharacterized protein)
- CG1603 (uncharacterized protein)
- sov (small ovary)
- CG10366 (uncharacterized protein)
- pzg (putzig)
- CG7368 (uncharacterized protein)
